Gene list: EOMES-21245162-HESC-HUMAN
Species: Homo sapiens
Database: Harmonizome dataset ChEA Transcription Factor Binding Site Profiles
Study: PMID:21245162
Set type: transcription factor binding site profile
Association: gene-transcription factor binding site profile associations from low-throughput or high-throughput transcription factor functional studies
Measurement: association by data aggregation

Genes (913):
AARS1, AATF, ABCC4, ABCC5, ABCC8, ABCG4, ABHD4, ABI2, ABLIM1, ACADM, ACADSB, ACER3, ACLY, ACP6, ACSL4, ACTR6, ADAP2, ADARB1, ADNP, ADPGK, AFAP1L2, AGAP1, AHNAK, AKAP10, AKAP12,
AKAP3, AKAP7, ALDH1A2, ALDH1A3, ALDH3A2, ALDOC, ALKBH5, ALOX5, ALPL, AMHR2, ANGEL2, ANKDD1A, ANKRD13A, ANKRD34A, ANKRD49, ANTXR1, AP1S1, AP3B2, AP4E1, AP5M1, APIP, APLP1, APOA2, APP, ARG2,
ARHGAP42, ARHGEF16, ARHGEF2, ARL4A, ARL4D, ARMCX6, ARMH4, ARSD, ART5, ASB16-AS1, ASGR1, ASTN2, ATG2A, ATP11C, ATP1A1, ATP1B2, ATP2A2, ATP5MC1, ATP5MC2, ATP5MK, ATP6V0A1, ATP6V0A2, ATP8B2, ATP8B4, ATPAF2,
AXL, B3GALNT1, B9D1, BBS2, BCAR3, BCL11A, BDNF, BECN1, BICD1, BIN1, BLMH, BLTP2, BMP1, BMP2K, BMP4, BMS1, BNIP2, BORCS6, BRSK2, BTAF1, BTBD10, BTBD7, BTG2, C17orf75, C1orf94,
CA12, CA14, CACNB3, CALB2, CAMK1D, CAMTA1, CAPN1, CARHSP1, CASP8, CAVIN3, CBX1, CCDC34, CCDC43, CCDC47, CCDC80, CCDC81, CCDC85A, CCKBR, CCL2, CD276, CD46, CD47, CDA, CDCA7, CDH8,
CDK12, CDK5R1, CDKN2A, CDRT4, CENPM, CEP164, CEP20, CEP55, CEP85, CEP85L, CEP95, CFAP58, CGNL1, CHN1, CHN2, CHRNB1, CISD1, CKLF, CLDN6, CLEC16A, CLMB, CLSTN1, CLTC, CMAS, CMC2,
CMTM7, CNGA4, CNOT4, CNPY3, CNPY4, CNTFR, CNTNAP1, CNTROB, COA3, COA7, COCH, COIL, COL17A1, COL6A3, COL8A1, COL9A2, COMTD1, COPS3, COQ10A, COQ5, COX10, COX11, COX16, CPD, CPVL,
CRLF3, CRY1, CRYZ, CSDE1, CUTC, CUX2, CUZD1, CWC25, CYB5A, CYB5B, CYB5D2, CYB5R1, CYB5R2, CYFIP2, CYLD, CYP26A1, CYP27B1, CYP2C8, DAAM1, DACH1, DACT1, DARS2, DBT, DCAF5, DCAF7,
DCAKD, DCLK1, DCTD, DCUN1D5, DDX19B, DDX42, DDX5, DDX52, DEGS1, DENND2C, DENND4A, DFFA, DGAT2, DHCR7, DHRS11, DHRS13, DHTKD1, DHX33, DHX8, DIAPH3, DIXDC1, DKK1, DLGAP4, DNAAF19, DNAAF2,
DNAJC15, DNAJC17, DNAJC7, DRG2, DTX3, DUS2, DUSP14, DUSP5, DUSP6, DUT, DVL2, DYNLL2, DZIP1, EFCAB14, EFEMP1, EFHD2, EFTUD2, EGFLAM, EIF1, EIF4G2, ELAC2, ELF3, ELP4, ENO1, ENPP2,
ENSA, EPHA2, EPHB2, EPSTI1, ERCC1, ERGIC1, ERMAP, ESPN, ESRRA, ESYT1, EXD2, EXOC5, EZH2, FAAH, FADD, FADS1, FADS2, FAM117A, FAM124A, FAM174B, FAM20A, FAM222A, FAM222B, FAM227B, FAM234B,
FAM24B, FANCB, FAR1, FAR2, FBLN2, FBXL20, FBXO2, FBXO21, FBXO33, FBXO34, FBXO6, FBXW4, FERMT2, FEZ2, FGD6, FGF11, FGF8, FHIP1B, FIBP, FILIP1L, FKBP4, FLII, FLOT2, FLVCR1, FLVCR2,
FMN2, FN1, FNDC3A, FOLR1, FOXA1, FOXD2, FOXJ2, FOXN4, FRMD6, FUT8, FXR2, FYN, FZD4, FZD8, GABPB1, GAL, GALNT18, GASK1B, GATC, GATD1, GATM, GCH1, GCLM, GCSH, GDF3,
GDPD1, GDPD5, GFRA1, GGA2, GID4, GLB1, GLCE, GLIPR1L1, GLUL, GNRH2, GPRIN2, GPSM2, GPX2, GRAP, GREM2, GRIA3, GSC, GSKIP, GTF2A2, GTPBP4, H3-3A, H3C10, H3C8, HAPSTR1, HAS2,
HCN3, HDC, HEATR6, HECTD3, HELZ, HEPH, HES2, HEXIM1, HEXIM2, HGF, HHEX, HIPK1, HNMT, HNRNPAB, HNRNPUL1, HOXA10, HOXA11, HOXB1, HOXC11, HPDL, HROB, HS3ST2, HSD17B1, HSD17B12, HSPA12A,
HSPH1, IARS2, IDE, IER5, IFI35, IFI6, IFITM1, IFITM2, IFITM3, IFNLR1, IFT25, IFT43, IGFBP3, IGFBP6, IGSF21, IKZF5, IL11RA, IL23A, IL6ST, ILK, INF2, INTS2, INTS7, IQGAP1, IRF2BP2,
IRX3, IRX5, ISCU, ISG20, ITGA11, ITGA5, ITGAE, ITGB1, ITLN2, ITM2C, JADE1, JMJD1C, JPH2, JPT2, KATNIP, KCNA5, KCNG3, KCNJ5-AS1, KCNK1, KCNN3, KDELR3, KDM6B, KEAP1, KIAA0319L, KIAA0753,
KIF21A, KIFBP, KLF12, KLHDC4, KLHDC9, KLHL28, KLHL5, KMT2C, KRT10-AS1, KRT19, LAMA2, LAMP2, LAMTOR2, LARGE1, LASP1, LBH, LCE2A, LCE3E, LEFTY1, LEFTY2, LEMD1, LGALS12, LGR5, LHX1, LHX4,
LIG4, LIMS1, LIN28A, LLGL1, LOXL1, LRIG3, LYPD1, LYSMD4, MACF1, MACO1, MACROH2A1, MACROH2A2, MAGED1, MAGED2, MAGI3, MANBAL, MAP2, MAP2K1, MAP2K4, MAP3K8, MAP3K9, MAP4K2, MAP4K5, MAPK1, MBNL2,
MBOAT2, MCM4, MCM7, MDGA2, MDK, MED11, MEIS2, MEOX1, METTL2A, MFAP4, MGMT, MGST1, MICU1, MID1, MIDEAS, MIEN1, MINDY2, MIPEP, MIR22HG, MIR9-1HG, MIXL1, MLLT6, MLYCD, MORN4, MOV10,
MOXD1, MPP2, MPZL1, MRPL17, MRPL24, MRPL27, MRPL49, MRPS15, MRPS23, MRPS31, MSI1, MSRB3, MTHFR, MTHFS, MVP, MYBBP1A, MYL4, MYLK3, MYO1D, NAA38, NADSYN1, NAGLU, NBEA, NBL1, NCALD,
NCAM1, NCBP3, NCKAP1, NCOR1, NDC1, NDST2, NEDD4, NEK2, NEK8, NELL2, NEO1, NET1, NETO1, NEURL4, NHLRC3, NHSL3, NIN, NINJ2, NIPA1, NIT1, NKIRAS2, NMRAL1, NMT1, NOL11, NPC2,
NPEPPS, NPL, NPM3, NPPB, NR1H3, NRP1, NRP2, NRXN1, NSRP1, NSUN4, NTAN1, NTM, NTN4, NTRK3, NUFIP2, NUMB, NUP37, NUP88, NXN, OAT, OCRL, ODAD2, ODAD4, OLFML1, OPTN,
OR52A1, ORMDL2, ORMDL3, OSBPL8, OSCP1, P4HA2, PABPC5, PAG1, PCCA, PCDH7, PCDH8, PCID2, PCNA, PCTP, PDE4B, PDHX, PDK2, PDLIM1, PDLIM5, PDZK1, PDZRN3, PDZRN4, PFKFB2, PGM1, PGM5,
PHF23, PICALM, PIGF, PIGL, PIGV, PIK3CD, PIK3R5, PIP4K2C, PITPNC1, PITX2, PKNOX1, PLAGL1, PLAU, PLAUR, PLCD3, PLCE1, PLCG2, PLEKHA7, PLEKHB1, PLEKHH1, PLLP, PLOD2, PMFBP1, PMP22, PNP,
PNPO, POLDIP2, POLG2, PPFIA4, PPFIBP2, PPHLN1, PPL, PPM1J, PPP1R13B, PPP1R1A, PPP1R2P4, PPP2R2B, PPP2R3A, PPP2R5A, PPP3CB, PRCP, PRDX1, PRKAA2, PRKAR1A, PRKCH, PRKCQ, PRPF38A, PRPSAP2, PRSS8, PRTG,
PRUNE1, PSEN1, PSMA5, PSMA6, PSMB3, PSMB6, PSMD11, PSMD12, PSMD3, PSMD9, PTPN6, PTPRD, PTPRE, PTRH2, PYCR2, PYGL, PYM1, QKI, QPRT, QTMAN, RAB11FIP3, RAB11FIP4, RAB18, RAB20, RAB25,
RAB29, RAB38, RAB3B, RAB3IL1, RAB3IP, RABEP1, RABIF, RAC1, RANBP10, RANGRF, RAP1GAP, RAPGEFL1, RASL12, RASSF1, RBM34, RBM8A, RBMS3, RBPMS2, RCAN3, RCOR3, RDH11, REM2, RERE, RGMA, RGS10,
RHBDL1, RHOD, RHOF, RND2, RNF10, RO60, RPL19, RPL3, RPRML, RPS14, RPS6KA3, RPS6KC1, RRAS2, RSU1, RTN1, RUNX3, S100A16, S100PBP, SAMD8, SASS6, SAT2, SCARA3, SCD, SCMH1, SCN4A,
SCPEP1, SDHB, SECISBP2L, SEMA4G, SERGEF, SERPINB8, SETDB2, SEZ6, SGSM2, SH3KBP1, SHISA2, SHTN1, SIN3A, SIRPA, SIRT4, SLC12A6, SLC13A5, SLC16A13, SLC22A15, SLC25A35, SLC25A44, SLC27A2, SLC29A2, SLC2A14, SLC35A3,
SLC37A4, SLC39A11, SLC44A1, SLC4A8, SLC5A12, SLC6A13, SLC71A1, SLC7A5, SLC8A3, SLFN5, SMAP2, SMARCD2, SMARCE1, SMC4, SMG6, SMG8, SMUG1, SNAP25, SNAP47, SNAPC5, SNTB2, SNX11, SORBS1, SOX15, SP110,
SPA17, SPATA2L, SPATA6, SPTBN1, SPTSSA, SRARP, SRGAP2, SRR, SSH2, ST7, STARD3, STAT2, STAT3, STAT5B, STIL, STK24, STK33, STOM, STRN3, STX4, STX8, STXBP3, SV2B, SYNJ2BP, SYTL1,
TACO1, TAGLN, TAX1BP1, TBK1, TBX20, TBX3, TCEA3, TCF12, TDRKH, TES, TESC, TESK2, TFAP2A, TFPI, THUMPD1, TIMM22, TIMM8A, TIPRL, TLCD1, TLK2, TM7SF2, TMEM11, TMEM116, TMEM123, TMEM126B,
TMEM132E, TMEM135, TMEM170A, TMEM220, TMEM256, TMEM266, TMEM63A, TMEM92, TMEM97, TMTC3, TNFAIP2, TNFRSF10B, TNFRSF13B, TNFRSF19, TOB1, TOMM20, TOMM40L, TOP6BL, TP53BP1, TP53BP2, TPM1, TPM2, TPRG1L, TRAPPC1, TRAPPC3,
TRIM5, TRIOBP, TRIP4, TRIT1, TSC22D3, TSKU, TSPAN18, TTC19, TTLL5, TUBG2, TYW3, UACA, UBB, UBE2E3, UBN1, UBQLN4, UBR7, UGGT1, UGP2, UGT2B7, UNC93B3, UROD, USP54, USP6, UTP18,
UTP6, VANGL1, VAT1, VDAC2, VENTX, VMA12, VMP1, VPS33B, VPS53, VRTN, VWF, WBP4, WDR33, WNT2B, WNT3, WRAP53, XKR8, YIPF1, YPEL2, ZBTB4, ZBTB40, ZDHHC5, ZFAND6, ZFYVE26, ZIC2,
ZMPSTE24, ZMYND8, ZNF18, ZNF232, ZNF331, ZNF384, ZNF438, ZNF609, ZNF644, ZNF668, ZNF830, ZNF839, ZZEF1
